# Sebaceous hyperplasia

Organism: Homo sapiens
Source: DisGeNET, all sources
Class: Disease or Syndrome

Score below 0.1, mostly text-mined (6):
KRAS, BRAF, EGFR, IL17A, NRAS, PLCG1

UMLS: C0406484
